Organism: Homo sapiens
Source: Harmonizome dataset DISEASES Text-mining Gene-Disease Association Evidence Scores
Set type: disease
Association: gene-disease associations from automated text-mining of biomedical literature
Measurement: association by text-mining

Genes (71):
APOLD1, SLC22A9, MCM7, CD6, ARMC10, CD4, CDKN2A, DSC1, MCM4, TENM1, MCM6, KERA, TP53, MIR15B, CD27, MCM5, CCNB2, MCM3, KRT7, UST, KRT4, UPK3A, PTGER4, LSS, EGFR,
KRT17, GREM2, AMPH, WIPF2, KRT1, CHKA, PIK3CA, MCM2, REEP5, KRAS, CYLD, ANKRD11, DSG1, MFGE8, CCNA2, NRAS, TGFBR1, ANXA1, SLC5A7, VWF, HRAS, F12, PTH, CYGB, KRT14,
CARTPT, CDX2, FOXP3, SMUG1, CD68, MUC5B, PTPRC, CRP, B3GAT1, PTHLH, NPS, POMC, GATA3, KRT20, B2M, ACP3, ENO2, GZMB, HBA1, CFH, HBA2

Gene list: anal carcinoma
A anus cancer that has_material_basis_in abnormally proliferating cells derives_from epithelial cells and is located_in the anus. (Human Disease Ontology, DOID_4908)
